microRNA set: homeostasis of number of cells within a tissue
Species: Homo sapiens
Database: miEAA, miRPathDB GO Biological process mature

microRNAs (8):
hsa-miR-365a-3p hsa-miR-200c-3p hsa-miR-452-5p hsa-miR-206 hsa-miR-184 hsa-miR-224-5p hsa-miR-126-3p hsa-miR-543
